# primary atrial arrhythmia

Organism: Homo sapiens
Source: Harmonizome dataset GWASdb SNP-Phenotype Associations
Set type: phenotype
Association: gene-phenotype associations by manual GWAS curation
Measurement: genetic association by data aggregation from genome-wide association and other genetic association studies

A type of supraventricular tachycardia in which the atria are the principal site of electrophysiologic disturbance. (Human Phenotype Ontology, HP_0001692)

Genes (259):
STX4, KAT8, BCL7C, STX1B, VKORC1, MYH6, SETD1A, KIAA1755, ITGAM, CD46, CCDC141, CYP2C9, SYT10, FADS1, KCNN3, PYCARD, FUS, FBXL19, HCN4, BCKDK, ZFHX3, ITGAX, RNF40, SYNE2, CHRM2,
NKX2-5, SRCAP, CAV1, CYP2C18, CEP85L, PRR14, AOPEP, CYP2C19, ITGAL, CYP4F2, FNDC3B, RFX4, CPNE8, CYP2C8, TFPI, RBFOX1, FAM149B1, WNT8A, PDE11A, TBX5, CES1, MTHFR, CPNE5, TMEM135, PADI3,
SLC35F1, ACTN4, ARHGAP24, SCN10A, CNTN5, GIGYF1, OSBP2, GCH1, KCNMA1, LNPK, CLCNKA, LRRC63, SERPINI1, DCP1A, SMAD3, TMEM132D, DAB2IP, FABP7, CA10, EFNA5, ARRB1, PRKG1, PITX2, MAPK1, ZNF385D,
ST8SIA2, DOCK4, HPX, ITPR2, MAGI1, CHD6, CMYA5, KIAA1549L, PIEZO2, CTNNA2, NRG1, IL12B, ELAVL2, TP73, WDR86, LGALS4, CNPY3, LDAH, RASGRF1, ARHGEF3, NCEH1, TK1, PTK2, MYH11, MAP2,
ANKRD33B, CDH4, MBD5, ZFPM2, SLC2A4, CACNA1C, PARP12, VWA3B, GALNT17, EBF1, SLC38A8, CSMD1, RALYL, TENM4, ELANE, PRKCH, HS3ST4, P2RX7, MCPH1, APOA2, LAMA1, DRD2, KLHL21, MTPN, GABRR1,
SEC31B, KLHL1, ALK, TCF21, TGFB2, KCNQ1, LINGO2, TMEM87B, ITGA1, NCOA1, MAP3K5, CACNB2, PPP2R2B, ITGA9, SERPINB11, HSD17B12, CYFIP2, RAB40C, EML6, ACTA2, SGCZ, ALG9, TCF7L1, NKAIN2, PIGQ,
SSUH2, LAMB1, PPM1H, FAS, TMEM232, RNLS, ANTXR1, ZNF516, TNFRSF10D, AGPAT5, CLMN, CPQ, NCALD, TRIM67, OPCML, DLG2, GRM5, VAV3, ACYP2, TRPM5, FAXC, PIP5K1B, SULT2A1, TUBA8, CHKB,
ATP1A2, IDE, BTK, SDHB, SDHA, SPEG, ADORA3, SPEN-AS1, NPPA, CRYAB, GJA5, FGG, CENPO, TAFA2, TRAF1, ABL2, DLGAP5, VPS13B, IL1RAP, NACA, PRPF3, NCKIPSD, CDKN1A, LGR5, NLRP12,
TBC1D1, RYR2, BCL2, SORCS1, COPS5, TGFBR3, KCTD10, PCSK6, STARD3NL, ADGRV1, ACER3, RNF157, SERPINA2, CLCN6, IP6K2, MMS19, MYOCD, IL6R, BRINP3, PMVK, LIPA, ADRB3, SLC2A10, UPB1, BAZ1B,
CDKN2B-AS1, GHSR, KCNH8, GAS7, PLXNA4, MSI1, CPA6, ACSM1, HIF1A, CSF3R, IGSF21, PPP4C, APOB, TERF1, PCSK5, LPAR1, GABRA4, NAE1, RUNX1, MSH3, CABIN1, TRIM55, IKBKB, DEPTOR, NUCB2,
COL4A1, SLC25A20, PDE8A, TTN, FOXO1, ABCB1, CPS1, TNFRSF9, GNAI1

Link: http://jjwanglab.org/gwasdb/gwasdb2/gwasdb2/go_trait/HP:0001692
